# kallmann syndrome

Organism: Homo sapiens
Source: Enrichr library OMIM Expanded
Set type: genes associated with a disease
Resource: http://www.omim.org/downloads

Genes (83):
- ADCY1 (adenylate cyclase 1)
- ADCY2 (adenylate cyclase 2)
- ADCY5 (adenylate cyclase 5)
- ADORA2A (adenosine A2a receptor)
- ADRB2 (adrenoceptor beta 2)
- AHR (aryl hydrocarbon receptor)
- AIP (AHR interacting HSP90 co-chaperone)
- AKAP13 (A-kinase anchoring protein 13)
- ANOS1 (anosmin 1)
- APC (APC regulator of Wnt signaling pathway)
- ARHGEF4 (Rho guanine nucleotide exchange factor 4)
- ARNT (aryl hydrocarbon receptor nuclear translocator)
- AXIN2 (axin 2)
- BUB1 (BUB1 mitotic checkpoint serine/threonine kinase)
- CAV1 (caveolin 1)
- CAV3 (caveolin 3)
- CCND1 (cyclin D1)
- CDK1 (cyclin dependent kinase 1)
- CDX2 (caudal type homeobox 2)
- CEBPA (CCAAT enhancer binding protein alpha)
- CGA (glycoprotein hormones, alpha polypeptide)
- CREB1 (cAMP responsive element binding protein 1)
- CREBBP (CREB binding lysine acetyltransferase)
- CRHR1 (corticotropin releasing hormone receptor 1)
- CSNK2A1 (casein kinase 2 alpha 1)
- CSNK2A2 (casein kinase 2 alpha 2)
- CTBP1 (C-terminal binding protein 1)
- CTNNB1 (catenin beta 1)
- CXCR2 (C-X-C motif chemokine receptor 2)
- DRD1 (dopamine receptor D1)
- DRD2 (dopamine receptor D2)
- EGFR (epidermal growth factor receptor)
- EP300 (EP300 lysine acetyltransferase)
- FGF8 (fibroblast growth factor 8)
- FGFR1 (fibroblast growth factor receptor 1)
- FOS (Fos proto-oncogene, AP-1 transcription factor subunit)
- FUS (FUS DNA/RNA binding protein)
- GIPC1 (GIPC PDZ domain containing family member 1)
- GNAI2 (G protein subunit alpha i2)
- GNAQ (G protein subunit alpha q)
- GNAS (GNAS complex locus)
- GTF2B (general transcription factor IIB)
- HDAC2 (histone deacetylase 2)
- HMGA2 (high mobility group AT-hook 2)
- HNF1A (HNF1 homeobox A)
- HNF1B (HNF1 homeobox B)
- HNF4A (hepatocyte nuclear factor 4 alpha)
- HSP90AA1 (heat shock protein 90 alpha family class A member 1)
- IGF1R (insulin like growth factor 1 receptor)
- IQGAP1 (IQ motif containing GTPase activating protein 1)
- JAK1 (Janus kinase 1)
- JAK2 (Janus kinase 2)
- KPNA2 (karyopherin subunit alpha 2)
- LHB (luteinizing hormone subunit beta)
- LHCGR (luteinizing hormone/choriogonadotropin receptor)
- MEN1 (menin 1)
- NCOR2 (nuclear receptor corepressor 2)
- NFKB1 (nuclear factor kappa B subunit 1)
- NHERF1 (NHERF family PDZ scaffold protein 1)
- NR2F1 (nuclear receptor subfamily 2 group F member 1)
- OPRD1 (opioid receptor delta 1)
- PIK3R1 (phosphoinositide-3-kinase regulatory subunit 1)
- PLAG1 (PLAG1 zinc finger)
- POU2F1 (POU class 2 homeobox 1)
- PPARA (peroxisome proliferator activated receptor alpha)
- PPP2CA (protein phosphatase 2 catalytic subunit alpha)
- PRKACA (protein kinase cAMP-activated catalytic subunit alpha)
- PROK2 (prokineticin 2)
- PROKR2 (prokineticin receptor 2)
- PTGIR (prostaglandin I2 receptor)
- PTK2 (protein tyrosine kinase 2)
- PTPN13 (protein tyrosine phosphatase non-receptor type 13)
- PTPRK (protein tyrosine phosphatase receptor type K)
- PTPRU (protein tyrosine phosphatase receptor type U)
- RELA (RELA proto-oncogene, NF-kB subunit)
- RGS18 (regulator of G protein signaling 18)
- SMAD1 (SMAD family member 1)
- STAT3 (signal transducer and activator of transcription 3)
- TFAP2A (transcription factor AP-2 alpha)
- THRA (thyroid hormone receptor alpha)
- TSHB (thyroid stimulating hormone subunit beta)
- TSHR (thyroid stimulating hormone receptor)
- VIPR1 (vasoactive intestinal peptide receptor 1)
